axial spondylometaphyseal dysplasia
Homo sapiens, GenCC gene-disease validity submissions

Identifier: MONDO:0011211

Genes (1):
- CFAP410 (cilia and flagella associated protein 410): definitive (autosomal recessive, G2P) PMID:23105016 PMID:26167768
